Organism: Homo sapiens
Source: Harmonizome dataset GeneRIF Biological Term Annotations
Set type: biological term
Association: gene-biological term associations from literature-supported statements describing functions of genes
Measurement: association by literature curation

Genes (12):
- APCS (amyloid P component, serum)
- CCN2 (cellular communication network factor 2)
- FZD8 (frizzled class receptor 8)
- IGFBP7 (insulin like growth factor binding protein 7)
- IGFBPL1 (insulin like growth factor binding protein like 1)
- KCNK3 (potassium two pore domain channel subfamily K member 3)
- MIR143 (microRNA 143)
- NF1 (neurofibromin 1)
- OSBP2 (oxysterol binding protein 2)
- OSBPL1A (oxysterol binding protein like 1A)
- OSBPL8 (oxysterol binding protein like 8)
- SORL1 (sortilin related receptor 1)

Set: proteinrelated
